# serotonergic synapse

Organism: Mus musculus
Source: Gene Ontology annotations
Aspect: cellular component
Evidence codes: IDA direct assay; IEA electronic annotation; IEP expression pattern; ISO sequence orthology

A synapse that uses serotonin as a neurotransmitter.

Genes annotated directly (3):
- Htr1b (5-hydroxytryptamine (serotonin) receptor 1B): is active in, IDA (part of hypothalamus) PMID:10234032
- Slc10a4 (solute carrier family 10 (sodium/bile acid cotransporter family), member 4): is active in, IDA (part of brain) PMID:25176177; IEP (part of brain) PMID:25176177
- Slc6a4 (solute carrier family 6 (neurotransmitter transporter, serotonin), member 4): is active in, ISO; IEA

Identifier: GO:0099154
Parent terms: is a synapse
